Myeloid dendritic cell, Undefined
Homo sapiens, CellMarker 2.0

Cell Ontology: CL:0000782
Papers: Hierarchical progressive learning of cell identities in single-cell data. Nature communications 2021 (PMID 33990598)
Tissue: Undefined
Condition: normal

Marker genes (1):
- FCER1A (Fc epsilon receptor Ia): experiment (PMID 33990598)
